Neutrophils
Homo sapiens, miEAA, miRWalk Organs mature

microRNAs (4):
- hsa-miR-146a-5p
- hsa-miR-155-5p
- hsa-miR-223-3p
- hsa-miR-9-5p
